Gene set: ligand
Species: Homo sapiens
Database: Harmonizome dataset GeneRIF Biological Term Annotations
Description: The selective, non-covalent, often stoichiometric, interaction of a molecule with one or more specific sites on another molecule. (Gene Ontology, GO_0005488)
Set type: biological term
Association: gene-biological term associations from literature-supported statements describing functions of genes
Measurement: association by literature curation

Genes (1015):
CLTA, PPARGC1A, CASP2, SLC6A4, ADGRG1, LMAN2, CD2BP2, NCR3, SPTB, ANGPT2, PLK1, NGFR, GHSR, CD1D, C4BPA, TNFRSF10A, CFHR4, HLA-DRB1, PTX3, GHRL, RAB5A, GHR, LAIR1, HBEGF, TCF7,
P2RY1, CD81, EPHB1, CCL2, FLT3LG, RARRES2, BIK, DRD3, AKT1, BDKRB2, FLRT3, CR2, INSR, GLTP, GPS2, FIBCD1, MIA3, KISS1R, VCAM1, GUCY2C, SCP2, S100B, EDNRB, CCL20, MIR34A,
CD47, SSB, MSH2, OPRL1, NHERF1, TNFRSF18, PTPN13, ITGA5, MUSK, AMH, DDIT3, APP, CHRM1, KIR2DS4, ABL1, PLA2G1B, MERTK, RYBP, EFEMP1, OPRK1, LPAR1, GSK3B, THBD, P2RY6, NODAL,
PGF, GNRHR, CYP1B1, NR3C2, TNFSF13, ERBB3, S1PR3, TBX5, CFLAR, CLEC4M, RLN3, AIM2, PID1, DMP1, NPPA, SERPINE2, ATP6AP2, KLRK1, CR1, KLK11, CAV1, PIK3CG, TTPA, OPRM1, CALCRL,
MAPK1, HLA-C, FCGR3B, DEFB4A, CXCR1, CD70, SUPT7L, IFNL1, REN, AOC3, GCGR, OLR1, LEP, RAET1G, ITGAX, SSTR4, TEK, ALB, LCN2, SGCG, CCR5, ARNT, TOP3A, KIR2DL4, ADORA2A,
IFNAR2, BCL2L11, GAST, FLT3, ERBB2, CEACAM1, CXCL9, CD48, HGF, IFNG, RTN4R, TNFSF11, ARID4A, SLC6A9, DLK1, PLAU, B3GNT5, LNX1, SERPINB2, FCGR2A, UTS2, HCAR3, S100A9, NR3C1, CD200,
TLR8, RBP4, STING1, EGF, SECTM1, GET3, PROM1, LILRB4, ADRB2, CMKLR1, S100A7A, RXFP1, IL17RB, KMT2E, EPHA2, GPR18, BGN, TNF, IL3, LRP2, DAOA, NFKB1, FADD, TNFSF9, CORT,
P2RX1, PILRA, TIPIN, CD46, SLIT2, STC1, RACGAP1, CFTR, FGFR2, DKK1, RORA, SDC4, EPHA4, PGR, TF, TERT, NPB, GFRA1, ESRRA, HMGB1, ICOSLG, MASP1, CCR10, BCL2, CCN2,
CNR2, INSL5, HTR3A, PA2G4, MST1R, HSPA5, THY1, ITGAL, GLRA1, TSPO, CD226, NOS1, TGFB2, DRD1, FCGR3A, KCNA3, IL10, PTPRZ1, CDK2, VIM, HP, FGF2, TYRO3, GPR20, SEC14L2,
HNF4A, SELPLG, AZGP1, MTOR, NR1D1, GPR61, ALPL, CD40, CD27, TNFRSF1A, CSF1, RXFP3, PEBP1, MAP3K7, KDM6B, CIB1, PGK1, RXRA, PTGS2, SVEP1, TSHR, RHO, IGF2R, BIRC5, TNFRSF10C,
CCL3L1, WNT5A, CDX2, LRP1, DISC1, CCRL2, CD83, FKBP14, PTPN4, RACK1, ARHGEF6, SLC10A2, UGT1A1, PEX14, RARG, ABCB1, FERMT3, HIF1A, AHSG, FOLH1, SREBF1, PPARA, HCST, RB1, ADM2,
MRGPRX2, IL33, ITGA2, NR1H2, STAT6, MICA, TNFRSF11A, IL23R, ICOS, PIK3R1, PLXNB1, POSTN, LGALS1, TIRAP, TLR4, LAG3, CRHR1, GABRB1, KCNJ6, HTR2A, IGFBP5, CSK, BRAF, POT1, CYSLTR1,
CSF2, TALDO1, GABARAP, KLRC1, IL15, THRA, CALM1, DCN, NR5A1, CLEC4E, CCL7, YES1, PPARG, TLR2, PDIA3, FCGR1A, PMM2, MIR200C, FPR2, MTNR1B, SPHK1, ROBO1, LUM, CYGB, WNT4,
TNFSF13B, NCR3LG1, ADORA3, CXCR4, TNFRSF25, FUT4, HBA2, QRFPR, CCNB1, PODXL2, NPR3, VEGFA, XCR1, HSP90B1, DAB2, ACHE, RBPJ, GLP1R, TRPV4, FASLG, P2RX7, CCR3, KIR2DS1, HCK, LILRB1,
OXER1, FOLR1, LDLR, ITGB4, TAS1R3, MPO, CXCL11, CCR9, SAA1, CCR6, PEX19, IRAK4, APOA5, ITGB6, ITGB5, CIITA, KIR2DL2, OSTF1, LRP8, NR1I3, SLA, VLDLR, CD63, PTCH1, FOXP3,
TFRC, TLR1, IREB2, AMD1, PPIAL4E, ICAM4, TNFSF12, EDNRA, LRPAP1, ARR3, BRPF1, KLRD1, IL6, TNFRSF13B, EPCAM, IFNB1, NOTCH2, HLA-A, NPC1, TAB3, GPR35, MPIG6B, HLA-E, PPARD, CAMP,
NXPH1, MAPT, IL2RA, GOPC, NOD2, VEGFB, MSMP, IL33R, CLEC4C, DNM1, LILRA3, FFAR3, CD274, KIT, IGFBP3, SRC, AKR1A1, RAET1E, RECK, KIR2DS2, LPAR5, KRAS, LGI1, KISS1, ITGA3,
ESR2, GPIHBP1, LRP6, LY96, DDR1, SGCA, DDR2, AZU1, CDON, GPR55, C3, NTF3, LDHA, IDO1, CRK, SFTPD, HDAC2, SCGB1A1, PEPD, ESR1, IL4R, HSPG2, RIPK1, POU3F2, GAS6,
NXF1, HNRNPK, ICAM1, CXCL8, TYK2, IL5RA, ALOX12B, DKC1, PREP, LTF, CHI3L1, PDGFRB, CCL11, FABP1, DBI, BTN3A1, NCR2, LYVE1, PSEN2, ANXA2, TACR1, BTRC, AGER, PTH, TNFRSF4,
UCP2, CD44, SSTR2, MC3R, PRLHR, SFTPC, CRHR2, IL17A, CD244, SERPINA12, NCAM1, DLL1, TGFBR3, KIR3DL1, PRNP, LPL, PRKCZ, IL2RB, CAMLG, CD40LG, GABRB3, HAS1, GP1BA, BMPR2, NECTIN1,
OXTR, CDH1, CLEC7A, MYC, MC1R, TNS2, PRKACA, CTNNB1, KIR2DL3, ITGB2, SAA@, NR4A2, CHRNA7, CXCL5, KIR2DL1, ORM1, FCN1, CHRNA4, TLR10, SCARB1, TLR3, CSPG4, TNNI3, TNFRSF9, EPAS1,
ITPR1, CLIC1, OSM, HBA1, TNFRSF11B, MYBPC3, CXCL16, CD34, RAD51, HAVCR2, MIR205, TNFRSF10B, NPR2, SIGLEC7, S100A12, PTK2B, STAT1, FPR3, TNFSF14, ICAM3, MICB, CRP, KITLG, IL2RG, CDO1,
IMPDH2, TIMELESS, MYD88, KIR3DS1, LTB4R, TOR2A, PROK2, SV2A, CLEC9A, CFH, ADAM17, CD80, CXCL10, ANXA1, PRKDC, NGB, PNP, LCN1, ITGA4, VEGFD, AGTR1, FYB1, MUC1, GCNT1, THRB,
C4A, P2RY11, NRP1, TGFA, FGFR3, ADGRE5, RAF1, SNX20, SST, EPGN, GSTA1, NCOR2, DLL4, AMHR2, EGFR, TNFRSF13C, AVPR1A, PVR, GCK, DHFR, CYSLTR2, PRND, NDP, HLA-G, SLC6A3,
ULBP2, EPHA1, PNMT, ERBIN, NOTCH1, TLR6, GAB1, CLEC1B, PTN, IL4, PROCR, HCRT, ULBP1, CSF3, HSF1, ARRB1, CDK1, ITGAM, TYROBP, IFNLR1, TNFSF18, HTR1A, C5AR1, LAMP1, NAGA,
PRG2, CLEC4G, PTGDR2, ESRRG, NCK1, NUCLEOLIN, HSPA1A, IL21, GDF3, GORASP1, IL12B, IL2, CX3CL1, ITCH, MC5R, ERBB4, VSIR, TNFRSF1B, CXCL12, LCK, IRF1, FPR1, KLRG1, MIF, HTRA2,
FCGRT, F10, CD207, IFT57, ROR2, SPP1, GRIN3A, ANGPT1, DAP3, ABCC2, DLG4, NCOA2, NR5A2, IL20, CD7, EFNB1, CYP1A2, PLG, EFNB2, NR2F6, CSF2RA, EFNA3, GPR183, RELA, TJP1,
FABP6, AREG, TNFSF15, CD209, TICAM1, FAS, PTH1R, HAVCR1, ITGAE, SELP, FKBP8, NCOR1, STK39, ADORA2B, CBLIF, CCL3, GIP, NOS3, RAC1, LGALS3BP, ZAP70, A3GALT2, EGR1, PSPN, SNAPIN,
LHCGR, FFAR2, PLSCR4, EFNA1, NR1H3, FSTL3, UTS2B, SERPINA1, CD55, MMRN1, MET, IGF2, IL18, MMP9, NFKBIZ, CD163, TBXA2R, ACKR3, BCR, PODXL, SEMA4D, GRB7, GDF7, SHANK3, HLA-B,
CXCR5, EGR3, HTR2C, GP6, ADAMTS4, CD22, RXFP4, TLN1, SIGLEC8, FGFR4, AVPR2, IL1B, MIR449A, ELAVL1, ADAM12, FFAR4, TNFSF4, KRT13, NPPC, ACKR2, RIDA, CD14, HTR3B, NR2C2, TP53,
NRG1, NPC2, JAM2, ENG, TNFRSF17, BSG, PSEN1, TIMD4, FN1, UBIAD1, CCL23, RPSA, CISD1, PTGIR, CCL25, S1PR4, SELE, SHH, DOK1, ALOXE3, NTRK3, KLRC2, KLK3, HRH4, KLRA1P,
FST, TERF2IP, APOA1, TFR2, PSTPIP1, CXCR2, BACE1, KDM6A, CASP9, SOD1, RLBP1, GPR132, FHIT, CHRNB2, ITGB3, LGALS9, CCL4, TSLP, AXL, HDAC1, MCAM, PIANP, VEGFC, PRKCB, CYP17A1,
PROX1, CCL27, GDF2, NTRK1, HBB, CLEC4A, CCR2, RRAS, BCL2L1, TLR5, SIGLEC9, HSF2, LGR4, CD38, PLAUR, CD36, ROBO4, CLEC12A, SPN, FSHR, CD151, CD4, S1PR1, MAPK14, MYBPC2,
MAPK3, SNCA, PTGFR, CCL5, SCUBE3, LRP4, CEACAM6, XIAP, LIFR, TRAF3IP2, CASP8, MS4A1, MC4R, LGALS3, TAB2, GRM1, IL17B, PLCB1, CCL1, CYP51A1, IGFBP2, CD6, LIF, ACVRL1, ITGAV,
IAPP, CNR1, PLXND1, ITGB1, IL16, MBNL1, CCR8, LPA, VWF, ECE1, CHST11, MMP2, CBL, FLT1, JAK2, SLC2A1, HOXA10, CCL16, MAX, NTRK2, FGF1, EGR2, UPP1, AHR, IGFBP7,
IFNAR1, ACVR1C, CX3CR1, PDPN, CTLA4, PTPRJ, SLC9A1, PPP2CA, CCKAR, GET1, OR1D2, ASGR1, LRG1, RAE1, ST3GAL5, ABCG1, CD28, ADRA1B, SEMA3E, AR, PDCD1, CALCR, CD33, RBMY1A1, APOE,
EPHB2, GRM5, HSP90AA1, C5AR2, TGFBR1, TAS1R1, FHL2, IGF1R, ELN, NCK2, NOTCH3, CCL28, KDR, ITGA2B, TGFB1, CYP26A1, FKBP5, ALK, CNTN1, UCN, RARA, AP2B1, LAMA4, CSH1, ASGR2,
GRIN1, TNFSF10, ELANE, NEWENTRY, CD2, GNRH1, HCRTR2, TNFAIP6, ADAMTS5, PTK2, DRD5, CXCL13, SOD2, NEU1, CCL21, MPI, HRAS, ENPP2, THPO, PACS2, TLR7, MIR16-1, GRB10, PDK2, GYPC,
ANGPTL6, FGFR1, F2R, PLA2G2A, POGLUT1, GIPR, F2, PKD1, SIRPA, MIB1, AKR1B1, GPR17, FLT4, DIABLO, DELE1, GRM3, WWOX, TTR, F2RL1, LEPR, NDEL1, SLPI, CCR1, THBS1, HCRTR1,
RORC, OSTN, NR1I2, STAT3, CCR4, IGF1, MBL2, PEX5, PTH2R, SELL, ARRB2, GRM4, JAG1, VDR, NRP2, TAS2R1, ULBP3, IL23A, PRTN3, COL4A1, VIPR2, SBDS, ADGRL3, TGM2, APCS,
ZBTB16, NPBWR1, CNGB3, MTDH, CYP3A4, TK1, WNT3A, CCR7, CSF3R, TAX1BP3, IPMK, TNFRSF10D, IL9R, FCER1A, ADAM10
